# SMAD1

Organism: Homo sapiens
Source: Harmonizome dataset Hub Proteins Protein-Protein Interactions
Set type: hub protein
Association: protein-hub protein associations from aggregated protein-protein interaction data
Measurement: association by data aggregation

SMAD family member 1. The protein encoded by this gene belongs to the SMAD, a family of proteins similar to the gene products of the Drosophila gene 'mothers against decapentaplegic' (Mad) and the C. elegans gene Sma. SMAD proteins are signal transducers and transcriptional modulators that mediate multiple signaling pathways. This protein mediates the signals of the bone morphogenetic proteins (BMPs), which are involved in a range of biological activities including cell growth, apoptosis, morphogenesis, development and immune responses. In response to BMP ligands, this protein can be phosphorylated and activated by the BMP receptor kinase. The phosphorylated form of this protein forms a complex with SMAD4, which is important for its function in the transcription regulation. This protein is a target for SMAD-specific E3 ubiquitin ligases, such as SMURF1 and SMURF2, and undergoes ubiquitination and proteasome-mediated degradation. Alternatively spliced transcript variants encoding the same protein have been observed. [provided by RefSeq, Jul 2008] (NCBI Entrez Gene Database, 4086)

Genes (158):
ACVR1 AKR1B1 ANKRD27 AP2A2 AR ARHGEF6 ARL4D BMP7 BMPR1A BMPR1B BTBD2 BTG2 CAMSAP1 CDK7 CDK8 CDK9 CHMP3 CILK1 COL4A1 CREBBP DVL1 ECSIT EIF2AK4 ELP3 EP300
ERBIN EWSR1 FBXL12 FBXO30 FHL5 FOXG1 GDF6 GLI3 GMEB1 GSC GSK3B HBP1 HDAC1 HIPK2 HMGA2 HOXA13 HOXA5 HOXC8 HOXD13 ING2 INPP4A IRF2BP1 KAT2A KAT2B LEF1
LEMD3 MAP2K3 MAP3K7 MAPK1 MAST4 MBD1 MECOM MED15 MED24 MED6 MEN1 MGA MRTFB NAT9 NEDD4 NEDD9 NEUROG1 NOTCH2 OAZ1 OAZ3 PAK1 PARD3B PIAS1 PIAS4 PIGQ
PLEKHB1 PREB PSMB4 PSMD1 PSMD11 PUM1 RAB2B RAB30 RAB34 RAB38 RAB3B RAB6B RAC2 RAN RAP2A RASD2 RASL12 RFX1 RHEBL1 RHOG RPS27A RUNX1 RUNX2 RUNX3 SF3B1
SKI SKIL SMAD1 SMAD2 SMAD3 SMAD4 SMAD5 SMAD6 SMAD7 SMARCE1 SMURF1 SMURF2 SNIP1 SNRNP70 SNX6 SOX5 SQSTM1 SS18L1 STARD13 STAT3 STUB1 SUV39H1 TBX20 TCF20 TGFBR1
TGIF1 TNNT1 TOB1 TRIP6 TTF1 TTF2 TUBA4A UBA52 UBC UBE2Z UBXN1 UHMK1 UNKL USP45 VEPH1 WWP1 XPC XPO1 YY1 ZBTB44 ZCCHC12 ZDHHC3 ZEB1 ZEB2 ZFYVE16
ZNF251 ZNF423 ZNF510 ZNF512B ZNF521 ZNF76 ZNF8 ZSCAN4

Link: http://www.ncbi.nlm.nih.gov/gene/4086
